microRNA set: GO0043407 negative regulation of map kinase activity
Species: Mus musculus
Database: miEAA, miRWalk GO mature

microRNAs (27):
mmu-miR-103-3p, mmu-miR-106b-5p, mmu-miR-107-3p, mmu-miR-122-5p, mmu-miR-128-3p, mmu-miR-133a-3p, mmu-miR-136-5p, mmu-miR-137-3p, mmu-miR-149-5p, mmu-miR-15a-5p, mmu-miR-17-5p, mmu-miR-19b-3p, mmu-miR-206-3p, mmu-miR-20a-5p, mmu-miR-21a-5p, mmu-miR-223-3p, mmu-miR-24-3p, mmu-miR-297a-5p, mmu-miR-29c-3p, mmu-miR-301b-3p, mmu-miR-340-5p, mmu-miR-34b-5p, mmu-miR-362-5p, mmu-miR-425-5p, mmu-miR-541-5p,
mmu-miR-758-3p, mmu-miR-9-5p
